Transcription factor: ZNF441 (zinc finger protein 441)
Species: Homo sapiens
Database: ChEA3 tissue library, osteoblast
Content: genes co-expressed with the factor in samples of this tissue

Co-expressed genes (300):
SOS2, RNF139, BMPR2, NHLRC2, HCFC2, BRD10, MON2, MAP3K2, PPM1A, RALGAPA1, CPNE3, MKLN1, ZNF354C, DOP1A, LPGAT1, AKAP11, SPPL2A, CASD1, TRAPPC11, BMI1, RUFY2, ZNF12, ZNF148, HYCC2, FBXL17,
OR2C3, ETAA1, TMED10, NAALADL2, ZNF44, ELK4, FBXO3, ZNF800, MARCHF7, ZDHHC21, GLG1, LATS1, ZXDB, ZNF615, FER, SLC25A36, MORC3, ZBTB11, HOOK3, PTAR1, ARHGAP32, SCAF11, SMIM14, RABGEF1, FBXL3,
BRAF, MTX3, SCAF8, XRN1, GPCPD1, UBE4A, SPOPL, AHNAK, RP11-266K4.1, RPS6KA3, PHKB, BCLAF3, ATP11B, FAM20B, KIAA0232, SOS1, ANKRD12, ZFP28, FKTN, BMPR1A, POLI, ZBTB1, RALGAPB, SGMS2, CAMSAP2,
ESYT2, SAMD8, ZYG11B, TMX4, MAN1A2, DMXL1, TAOK1, PP2D1, BAG5, ZFP90, TTBK2, PCNX1, FCHO2, SLC9A6, NF1, FBN1, ZNF518A, SLC66A3, TRPC1, DPP8, BMS1P2, UBN2, FGF14, TMEM106B, NAPEPLD,
TNKS, CHIC1, SNX14, PHC3, FRS2, POLK, SECISBP2, PEX1, RCOR3, ZKSCAN8, DOCK5, CLOCK, KMT2C, INO80D, SLC38A2, NCOA2, USP34, HECTD1, TM9SF2, RIMKLB, ULK2, NOTCH2, ZBTB37, CMTR2, ZNF655,
KRIT1, RNF19A, STAM2, SETX, RAPGEF2, MFSD8, PAN3, ZNF33A, ANKRD18EP, ARHGEF12, SEL1L, LNPEP, ZNF17, MED13, BNIP2, BICRAL, KCNIP4, MYSM1, STRN, ZNF708, TDRD3, SLC30A4, S100PBP, NPIPB4, OGA,
RBM26, NEK7, PJA2, ZNF624, MYO9A, PRKAR1A, C4orf17, SNX13, ASH1L, LMBRD2, AFTPH, LMBR1, ATXN7, ARID4B, WDR35, ZMYM5, CAPN7, RP11-113D6.10, ATRN, ZBTB14, SERAC1, TMEM87A, KDM7A, KIFAP3, ADD3,
ARFIP1, SLC35F4, CARF, NR3C1, LCA5, RP11-295P9.13, PTPRG, BMS1P1, ZDHHC17, RELCH, ARB2A, WDFY3, DDHD1, CCNT2, CCDC80, FKBP9, DCUN1D4, CRYZP1, DENND4C, GAB1, CLIP1, CPLANE1, UBE3A, KLHL9, RP11-777F6.3,
TRAPPC8, SGMS1, BPTF, EXOC8, ZNF25, IQSEC1, DDHD2, ZFYVE9, TARBP1, BMS1P4, SPG11, YTHDC2, NKTR, RAB3GAP1, GPATCH2L, MED23, UBXN7, ZNF638, GALNT1, TRIM13, CFAP97, ZNF780B, CCDC39, DNAJB14, SLC35A5,
TBC1D5, DENND1B, TENT2, KMT2E, NIPBL, PDZD8, ZBTB41, ZNF559, SLK, PGAP1, GOLM2, RNF103, PHF20L1, ZC2HC1A, ZC3H11A, CASK, VPS13A, SENP6, ZNF573, KIDINS220, EPS15, PGGT1B, ZFYVE16, RP11-632K20.7, CAST,
ZNF449, TGFBR1, ZNF621, FOXJ3, DMTF1, VPS13B, SPAG9, TMEM168, RBM12B, SLC4A4, OPRM1, HEATR5B, PFN1P2, GTF2A1, DCAF17, PDS5A, IFT80, CRYBG3, ZKSCAN1, SMG1, PIGK, GSK3B, LANCL1, MAP9, UBR2,
RNPC3, SPAST, ANKIB1, CEP290, DNAJC27, PKN2, DPY19L4, TMX3, TEX35, SHPRH, FHIP2A, SOCS6, PEAK1, ZMYM4, FBXO11, PLEKHM3, TBC1D19, AKAP9, MPDZ, TNKS2, DHX32, ZNF433, BLTP1, RAB30, AFF4
